Set: pyrophosphatase activity (GO:0016462)
Species: Caenorhabditis elegans
Database: WormEnrichr library GO Molecular Function AutoRIF Predicted zscore
Set type: genes predicted for the term from their co-expression with genes already linked to it

Genes (200):
nlp-101, Y113G7A.14, fbxa-150, nssp-73, Y39B6A.34, rab-19, F45H11.8, rpl-34, pbo-1, F23D12.7, F55H12.2, C06E4.8, oig-2, kel-1, K07H8.12, F52H2.3, Y54E5A.5, C53H9.3, W04A4.6, mab-5, T20D4.7, F13D11.3, B0563.5, T23G11.11, C37A5.11,
col-55, Y60A3A.8, mrpl-4, tli-1, ZK899.1, C33B4.4, coq-3, F40A3.1, rpl-31, txt-14, nlp-20, C15A11.2, F41B5.12, C01F6.14, K11D12.11, F44G4.6, F27B3.7, Y55F3BR.11, Y116A8B.4, C43C3.4, tag-348, ttr-41, cal-2, Y55B1BR.6, Y50D4A.5,
R07E4.3, cex-2, F48E8.8, F28C6.8, ttr-47, phkb-1, C25H3.18, C17C3.24, scrm-4, spp-22, mrpl-50, T11B7.2, F29A7.4, T04B2.3, nssp-17, C39B10.3, T19C4.24, rab-39, Y67D8C.22, C50F4.9, F33C8.4, Y113G7B.26, C24A8.5, C28G1.6, vps-4,
dph-3, dbd-12, pbo-5, R07H5.11, D1005.5, znf-706, dlc-3, ZK512.4, F45E12.5, H12D21.10, Y54G11A.14, Y45F3A.1, T26H5.11, ttr-36, mrps-12, rpl-39, daf-31, F15D4.6, natc-2, urm-1, phy-3, skr-3, acs-16, glb-11, ZK177.9,
fbxa-37, mrps-2, ins-27, F10G2.1, dlc-2, F41B4.3, T19C4.5, T28A11.4, Y55F3BR.10, ZK512.11, fbxa-33, abts-4, C54C6.7, Y60A3A.21, rpl-30, fbxa-55, D2096.7, C25H3.1, Y50D4A.10, F16B4.2, T04C4.3, T26G10.7, alkb-1, Y43F8B.11, aipr-1,
fbxa-34, cal-1, F45F2.9, cri-2, glb-20, rab-35, ndua-2, pfn-3, ttr-6, Y6E2A.5, comt-5, Y37B11A.8, C25F9.16, nphp-4, F20D12.12, ZK177.3, F53F1.6, K05F1.10, F23C8.14, snb-2, T05F1.4, mtrf-1L, nssp-78, srw-86, B0205.12,
nssp-20, F54D5.17, fbxa-35, T08B2.4, ZK154.6, F47G3.4, fbxa-144, nlp-79, F56H9.2, C41G7.8, F11A6.15, R07B1.11, F29B9.12, F28H1.4, rpl-35, F07C3.9, C49C8.2, T01G5.8, W04G3.13, F36F2.1, dml-1, K02D10.1, nssp-47, K01F9.2, F53B6.13,
B0457.6, R05D7.1, Y66H1A.8, Y46G5A.18, F35C5.1, nape-1, C54E10.6, faxc-2, Y37H2A.16, T28A11.19, F08G2.4, Y82E9BR.14, F09G8.7, tbca-1, snai-1, mrpl-22, fip-1, C16D9.9, mif-4, oig-4, T28A11.16, T07G12.8, C54D1.7, rps-19, F01F1.3
